Organism: Homo sapiens
Source: Harmonizome dataset Reactome Pathways 2014
Set type: pathway

Genes (211):
UBE4A, FBXW11, PSMC6, KEAP1, KLHL21, UBE2D3, TRIM32, ATG7, UBE2J1, UBA5, PSMD5, PSMD2, UBE2E3, PSMA2, ASB9, ASB15, SPSB2, PSMB3, MGRN1, RNF25, WWP1, UBE3A, PJA2, SMURF1, UBE2V1,
ASB5, PSMA5, TRIP12, CDC26, CUL5, RBCK1, PSMB4, UBE2S, ARIH2, PSMA8, VHL, ANAPC10, RNF6, TRIM37, RBX1, UBE2Q2, CBLB, ASB18, UBE2M, RNF19B, CDC20, ANAPC7, ASB7, STUB1, PSMB7,
UBR1, UBE2E1, CDC34, ELOC, MKRN1, PSMC3, UBE2R2, UBE2L3, PSMD13, DTX3L, SOCS1, UBA7, PSMD12, PSMC5, PSMA1, FBXW7, CUL7, UBC, TRIM11, PSMD11, ASB12, UBE2Z, SOCS3, LRSAM1, UBE2E2,
RPS27A, UBE2D2, PSMA4, HECTD3, PSMB2, FZR1, FBXO17, UBE2Q1, ASB8, DET1, UBE2H, ASB4, DCAF1, PSMB11, PSMD1, UBB, NEDD4, LRR1, PRKN, ITCH, TPP2, FBXO2, UBE2G2, SKP1, WSB1,
UBE2G1, UBE2A, UBE2J2, ANAPC13, UBR4, PSMB5, RNF111, CDC23, UBE3C, FBXW8, PSMD8, FBXO3, RNF144B, PSMD9, KLHL9, ASB1, TRIM63, UBE2K, ASB6, UBE3B, ELOB, PSMB1, ASB13, UBE2V2, PSMA6,
PSMC2, PSMC1, PSME1, PSMB8, RCHY1, ASB10, KLHL20, GAN, RNF4, UBE2L6, ASB17, UBA3, ASB2, PSMD3, SKP2, PSMA7, PSMD14, BTRC, PSMD10, FBXO4, UBA6, LNPEP, UBE2D1, ANAPC5, PSMB6,
BLMH, KLHL13, NEDD4L, RNF138, PSMC4, SPSB1, CUL2, SMURF2, FBXO6, ANAPC11, CDC27, PSMD7, ASB3, UBA1, PSMD4, HERC2, ZBTB16, ASB16, RNF182, PSMB9, CUL3, PSMD6, UBA52, RNF41, DZIP3,
RNF220, UBE2F, PSMF1, HUWE1, PSME4, TRIM36, UBR2, UBE2C, PSMA3, SPSB4, LRRC41, TRIM9, NPEPPS, FBXO27, UBE2N, UBE2W, CDC16, RNF123, UBE2O, ASB14, PJA1, ANAPC1, PSME2, RNF34, TRIM21,
FBXO44, PSME3, UBE2B, ANAPC2, ASB11, PSMB10, ANAPC4, UBE2D4, UBOX5, CUL1, UBE2U

Set: Antigen processing: Ubiquitination & Proteasome degradation
Link: http://www.reactome.org/PathwayBrowser/#/R-HSA-983168
